Set: Pyruvate kinase complex
Species: Homo sapiens
Database: Enrichr library Jensen COMPARTMENTS
Set type: proteins located in a subcellular compartment
Resource: http://compartments.jensenlab.org/

Genes (178):
ACLY, ACSS2, ADGRL4, ADPGK, AEBP1, AK1, AK4, AK8, AKR1B1, ALB, ALDH1L2, ALDOC, ANGPTL7, ANKS4B, ANXA1, ANXA6, ARPC5, ATP11A, BDH1, BHLHE40, BHMT, CAP1, CD109, CD36, CELF2,
CFD, CFL1, CHI3L2, CKM, CLTRN, COQ5, COX7C, CTSB, CTSD, DECR1, DHPS, DNM2, DPYS, ECM1, EDC4, EEF1G, ELOVL5, ELOVL6, ENO1, ENO3, ENO4, EPB41, EVI2A, FBXO7, FETUB,
FKBP10, FMC1, FOSL1, FTH1, GAPDH, GAPDHS, GCG, GCK, GDF15, GLDC, GLI3, GPD2, GSTM3, HAMP, HK1, HK2, HK3, HMX2, HNRNPA1, HNRNPA2B1, HNRNPF, HNRNPH2, HSA-MIR-122-5P, HSA-MIR-205-5P, HSP90AB1,
HSPA4, HSPA5, HSPA8, HSPB1, IFI35, INA, INO80, INS, IRS2, JMJD8, KLK15, KPNA2, LDHA, LDHB, LDHC, LXN, MGAM, MIR326, MLX, MLXIP, MLXIPL, MYBPHL, MYC, MYCN, NDRG2,
NDUFB8, NIN, NOL7, NPM1, NR0B2, NUP153, OIP5, PAH, PANK4, PCK1, PCK2, PCNA, PDGFRL, PDHB, PDLIM3, PFKFB2, PFKL, PGAM1, PHGDH, PHKA2, PIM2, PKLR, PKM, PKN1, PLS3,
PROK2, PRRT2, PSIP1, PSMB1, PTBP1, PYGL, R3HCC1L, RBM14-RBM4, RBM3, RBM4, REM1, RFC1, ROMO1, RPL29, S100A12, S100A9, SDHAF1, SENP6, SERPINF1, SFN, SLC13A5, SLC25A31, SLC25A51, SLC2A1, SLC2A2,
SLC2A4, SLC2A6, SLC5A8, SORD, SPMIP8, TALDO1, TGIF2, TGM6, TKT, TKTL1, TMOD3, TMSB10, TNPO2, TNS1, TPI1, TPM3, TPR, TRIP6, TSNAX, TUBA4A, UQCR10, UQCRQ, VDAC1, WDTC1, XK,
XPO1, YWHAE, ZBTB22
